Organism: Homo sapiens
Source: Harmonizome dataset Tabula Sapiens Gene-Cell Associations
Set type: cell type
Association: gene-cell type associations by differential expression of gene across cell types
Measurement: gene expression by RNA-seq

Genes (100):
- SH2D1B (SH2 domain containing 1B)
- KLRF1 (killer cell lectin like receptor F1)
- GNLY (granulysin)
- MORC1 (MORC family CW-type zinc finger 1)
- XCL1 (X-C motif chemokine ligand 1)
- AREG (amphiregulin)
- XCL2 (X-C motif chemokine ligand 2)
- CTSW (cathepsin W)
- KLRD1 (killer cell lectin like receptor D1)
- PTGDR (prostaglandin D2 receptor)
- TMIGD2 (transmembrane and immunoglobulin domain containing 2)
- NKG7 (natural killer cell granule protein 7)
- NCR1 (natural cytotoxicity triggering receptor 1)
- MLC1 (modulator of VRAC current 1)
- COLQ (collagen like tail subunit of asymmetric acetylcholinesterase)
- DUSP2 (dual specificity phosphatase 2)
- IL2RB (interleukin 2 receptor subunit beta)
- MATK (megakaryocyte-associated tyrosine kinase)
- TNFSF4 (TNF superfamily member 4)
- COL24A1 (collagen type XXIV alpha 1 chain)
- DPPA4 (developmental pluripotency associated 4)
- TNFSF11 (TNF superfamily member 11)
- S1PR5 (sphingosine-1-phosphate receptor 5)
- TNFRSF25 (TNF receptor superfamily member 25)
- KLRC1 (killer cell lectin like receptor C1)
- TXK (TXK tyrosine kinase)
- IFNG (interferon gamma)
- CAPN12 (calpain 12)
- MCTP2 (multiple C2 and transmembrane domain containing 2)
- SAMD3 (sterile alpha motif domain containing 3)
- CYP26C1 (cytochrome P450 family 26 subfamily C member 1)
- CCL4 (C-C motif chemokine ligand 4)
- YPEL1 (yippee like 1)
- TNFAIP3 (TNF alpha induced protein 3)
- KIR2DL4 (killer cell immunoglobulin like receptor, two Ig domains and long cytoplasmic tail 4)
- TNFRSF18 (TNF receptor superfamily member 18)
- RUNX2 (RUNX family transcription factor 2)
- GZMB (granzyme B)
- FGFBP2 (fibroblast growth factor binding protein 2)
- PYHIN1 (pyrin and HIN domain family member 1)
- IL23R (interleukin 23 receptor)
- CD69 (CD69 molecule)
- CST7 (cystatin F)
- LAIR2 (leukocyte associated immunoglobulin like receptor 2)
- CCL3 (C-C motif chemokine ligand 3)
- NMUR1 (neuromedin U receptor 1)
- CD160 (CD160 molecule)
- CCL5 (C-C motif chemokine ligand 5)
- FCRL6 (Fc receptor like 6)
- CD7 (CD7 molecule)
- GZMA (granzyme A)
- TLE1 (TLE family member 1, transcriptional corepressor)
- CLASP1 (cytoplasmic linker associated protein 1)
- ATP8B4 (ATPase phospholipid transporting 8B4 (putative))
- CD247 (CD247 molecule)
- TBC1D31 (TBC1 domain family member 31)
- EOMES (eomesodermin)
- FXYD7 (FXYD domain containing ion transport regulator 7)
- SLFN13 (schlafen family member 13)
- MYBL1 (MYB proto-oncogene like 1)
- GBP5 (guanylate binding protein 5)
- KLRB1 (killer cell lectin like receptor B1)
- IFNL1 (interferon lambda 1)
- PTPN4 (protein tyrosine phosphatase non-receptor type 4)
- SLFN12L (schlafen family member 12 like)
- IL18R1 (interleukin 18 receptor 1)
- HSH2D (hematopoietic SH2 domain containing)
- IL7R (interleukin 7 receptor)
- TOX (thymocyte selection associated high mobility group box)
- NLRC3 (NLR family CARD domain containing 3)
- GPR65 (G protein-coupled receptor 65)
- GSTM2 (glutathione S-transferase mu 2)
- CEP78 (centrosomal protein 78)
- CXCR4 (C-X-C motif chemokine receptor 4)
- TBX21 (T-box transcription factor 21)
- SCLT1 (sodium channel and clathrin linker 1)
- CD96 (CD96 molecule)
- APOBEC3G (apolipoprotein B mRNA editing enzyme catalytic subunit 3G)
- CCL3L1 (C-C motif chemokine ligand 3 like 1)
- ARHGAP9 (Rho GTPase activating protein 9)
- BIN2 (bridging integrator 2)
- ADAM8 (ADAM metallopeptidase domain 8)
- SMARCA2 (SWI/SNF related BAF chromatin remodeling complex subunit ATPase 2)
- APBA2 (amyloid beta precursor protein binding family A member 2)
- SDR42E2 (short chain dehydrogenase/reductase family 42E, member 2)
- PIK3IP1 (phosphoinositide-3-kinase interacting protein 1)
- PARP8 (poly(ADP-ribose) polymerase family member 8)
- NFKBIA (NFKB inhibitor alpha)
- HCST (hematopoietic cell signal transducer)
- PRR5L (proline rich 5 like)
- GPR68 (G protein-coupled receptor 68)
- GZMM (granzyme M)
- DRAXIN (dorsal inhibitory axon guidance protein)
- CCL4L2 (C-C motif chemokine ligand 4 like 2)
- CD244 (CD244 molecule)
- NCR3 (natural cytotoxicity triggering receptor 3)
- FSD1 (fibronectin type III and SPRY domain containing 1)
- PATL2 (PAT1 homolog 2)
- SCART1 (scavenger receptor family member expressed on T cells 1)
- IL18RAP (interleukin 18 receptor accessory protein)

Set: Lymph_Node-nk cell
nk cell from lymph node associated with CL_0000623 (Tabula Sapiens)
